Phenotype: Central diabetes insipidus
Species: Homo sapiens
Database: Human Phenotype Ontology gene annotations
Description: A form of diabetes insipidus related to a failure of vasopressin (AVP) release from the hypothalamus.
Identifier: HP:0000863
Synonyms: Neurohypophyseal diabetes insipidus
Parent terms: is a Diabetes insipidus

Genes with this phenotype in their diseases (22):
- AVP (arginine vasopressin): neurohypophyseal diabetes insipidus (OMIM:125700)
- BRAF (B-Raf proto-oncogene, serine/threonine kinase): Craniopharyngioma (ORPHA:54595, frequent)
- CDON (cell adhesion associated, oncogene regulated): Septopreoptic holoprosencephaly (ORPHA:280195, frequent)
- CRIPTO (cripto, EGF-CFC family member): Septopreoptic holoprosencephaly (ORPHA:280195, frequent)
- CRLS1 (cardiolipin synthase 1): combined oxidative phosphorylation deficiency 57 (OMIM:620167, 1/4)
- CTNNB1 (catenin beta 1): Craniopharyngioma (ORPHA:54595, frequent)
- DISP1 (dispatched RND transporter family member 1): Septopreoptic holoprosencephaly (ORPHA:280195, frequent)
- DLL1 (delta like canonical Notch ligand 1): Septopreoptic holoprosencephaly (ORPHA:280195, frequent)
- FGF8 (fibroblast growth factor 8): Septopreoptic holoprosencephaly (ORPHA:280195, frequent)
- FOXH1 (forkhead box H1): Septopreoptic holoprosencephaly (ORPHA:280195, frequent)
- GAS1 (growth arrest specific 1): Septopreoptic holoprosencephaly (ORPHA:280195, frequent)
- GLI2 (GLI family zinc finger 2): Septopreoptic holoprosencephaly (ORPHA:280195, frequent)
- NODAL (nodal growth differentiation factor): Septopreoptic holoprosencephaly (ORPHA:280195, frequent)
- POU3F4 (POU class 3 homeobox 4): Xq21 microdeletion syndrome (ORPHA:1435)
- PTCH1 (patched 1): Septopreoptic holoprosencephaly (ORPHA:280195, frequent)
- SHH (sonic hedgehog signaling molecule): holoprosencephaly 3 (OMIM:142945); Septopreoptic holoprosencephaly (ORPHA:280195, frequent)
- SIX3 (SIX homeobox 3): Septopreoptic holoprosencephaly (ORPHA:280195, frequent)
- STIL (STIL centriolar assembly protein): Septopreoptic holoprosencephaly (ORPHA:280195, frequent)
- TGIF1 (TGFB induced factor homeobox 1): Septopreoptic holoprosencephaly (ORPHA:280195, frequent)
- TP63 (tumor protein p63): ectrodactyly, ectodermal dysplasia, and cleft lip-palate syndrome 3 (OMIM:604292)
- WFS1 (wolframin ER transmembrane glycoprotein): Wolfram-like syndrome (ORPHA:411590, frequent)
- ZIC2 (Zic family zinc finger 2): holoprosencephaly 5 (OMIM:609637); Septopreoptic holoprosencephaly (ORPHA:280195, frequent)
